negative regulation of endoplasmic reticulum calcium ion concentration
Macaca mulatta, Gene Ontology annotations

Any process that decreases the concentration of calcium ions in the endoplasmic reticulum.

Identifier: GO:0032471
Synonyms: endoplasmic reticulum calcium ion concentration reduction; ER calcium ion concentration reduction; reduction of calcium ion concentration in endoplasmic reticulum; reduction of calcium ion concentration in ER; reduction of endoplasmic reticulum calcium ion concentration; reduction of ER calcium ion concentration
Parent terms: is a endoplasmic reticulum calcium ion homeostasis
Aspect: biological process
Evidence codes: IBA biological aspect of ancestor; IEA electronic annotation

Genes annotated directly (4):
- ATP2A1 (ATPase sarcoplasmic/endoplasmic reticulum Ca2+ transporting 1): involved in, IEA
- RAP1GDS1 (Rap1 GTPase-GDP dissociation stimulator 1): involved in, IEA
- THADA (THADA armadillo repeat containing): involved in, IBA; IEA
- TGM2 (transglutaminase 2): involved in, IEA
